adamts15
Homo sapiens, Harmonizome dataset GeneRIF Biological Term Annotations

ADAM metallopeptidase with thrombospondin type 1 motif, 15. This gene encodes a member of the ADAMTS (a disintegrin and metalloproteinase with thrombospondin motifs) protein family. ADAMTS family members share several distinct protein modules, including a propeptide region, a metalloproteinase domain, a disintegrin-like domain, and a thrombospondin type 1 (TS) motif. Individual members of this family differ in the number of C-terminal TS motifs, and some have unique C-terminal domains. The protein encoded by this gene has a high sequence similarity to the proteins encoded by ADAMTS1 and ADAMTS8. [provided by RefSeq, Jul 2008] (NCBI Entrez Gene Database, 170689)

Set type: biological term
Association: gene-biological term associations from literature-supported statements describing functions of genes
Measurement: association by literature curation

Genes (2):
ADAMTS15, ADAMTS8
